Organism: Homo sapiens
Source: Enrichr library Azimuth 2023
Set type: marker genes of a cell type
Resource: https://azimuth.hubmapconsortium.org/

Genes (9):
ADAMTS19, ZNF804A, PTPRO, WT1, ST6GALNAC3, NTNG1, PTPRQ, FMN2, NPHS1

Set: Kidney-L1-Podocyte
